Organism: Homo sapiens
Source: Harmonizome dataset HPO Gene-Disease Associations
Set type: phenotype
Association: gene-phenotype associations by mapping disease genes to disease phenotypes
Measurement: association by data aggregation

Genes (11):
- ALX4 (ALX homeobox 4)
- CREBBP (CREB binding lysine acetyltransferase)
- FGFR2 (fibroblast growth factor receptor 2)
- MSX2 (msh homeobox 2)
- PTCH1 (patched 1)
- PTCH2 (patched 2)
- PTPN11 (protein tyrosine phosphatase non-receptor type 11)
- RPS19 (ribosomal protein S19)
- RUNX2 (RUNX family transcription factor 2)
- SUFU (SUFU negative regulator of hedgehog signaling)
- TWIST1 (twist family bHLH transcription factor 1)

Set: abnormality of the parietal bone
Any abnormality of the parietal bone of the skull. (Human Phenotype Ontology, HP_0002696)
Link: http://compbio.charite.de/hpoweb/showterm?id=HP:0002696
